Organism: Homo sapiens
Source: KEA3, PTMsigDB library
Content: substrates from PTMsigDB

Substrates (26):
- BBC3 (BCL2 binding component 3)
- BCL10 (BCL10 immune signaling adaptor)
- BCL3 (BCL3 transcription coactivator)
- CDKN2A (cyclin dependent kinase inhibitor 2A)
- CYLD (CYLD lysine 63 deubiquitinase)
- DOK1 (docking protein 1)
- FOS (Fos proto-oncogene, AP-1 transcription factor subunit)
- FOXO3 (forkhead box O3)
- IKBKG (inhibitor of nuclear factor kappa B kinase regulatory subunit gamma)
- IRF3 (interferon regulatory factor 3)
- IRF5 (interferon regulatory factor 5)
- IRS1 (insulin receptor substrate 1)
- MTURN (maturin, neural progenitor differentiation regulator homolog)
- NFKB1 (nuclear factor kappa B subunit 1)
- NFKBIA (NFKB inhibitor alpha)
- OPTN (optineurin)
- PFKFB3 (6-phosphofructo-2-kinase/fructose-2,6-biphosphatase 3)
- RAPGEF2 (Rap guanine nucleotide exchange factor 2)
- REL (REL proto-oncogene, NF-kB subunit)
- RELA (RELA proto-oncogene, NF-kB subunit)
- RELB (RELB proto-oncogene, NF-kB subunit)
- RPS3 (ribosomal protein S3)
- SNAP23 (synaptosome associated protein 23)
- TNFRSF1A (TNF receptor superfamily member 1A)
- TP63 (tumor protein p63)
- TSC1 (TSC complex subunit 1)

Kinase: IKBKB (inhibitor of nuclear factor kappa B kinase subunit beta)
